positive regulation of embryonic development
Macaca mulatta, Gene Ontology annotations

Any process that activates or increases the frequency, rate or extent of embryonic development.

Identifier: GO:0040019
Synonyms: up regulation of embryonic development; up-regulation of embryonic development; upregulation of embryonic development
Parent terms: is a regulation of embryonic development; is a positive regulation of developmental process; is a positive regulation of multicellular organismal process
Regulates: positively regulates embryo development
Child terms with annotated genes: positive regulation of dermatome development (3); positive regulation of gastrulation (3)
Aspect: biological process
Evidence codes: IEA electronic annotation

Genes annotated directly: involved in, IEA (6):
B4GALT5, LHX1, PAFAH1B1, PLCB1, RBM19, ZBED3

Further genes annotated to more specific terms (5):
- WNT1 (Wnt family member 1)
- WNT4 (Wnt family member 4)
- OSR1 (odd-skipped related transcription factor 1)
- WNT3A (Wnt family member 3A)
- TENM4 (teneurin transmembrane protein 4)
